Organism: Homo sapiens
Source: MSigDB 2026.2.Hs, GO molecular function

Members (6):
HTR3A, HTR3B, HTR3C, HTR3D, HTR3E, HTR4

Set: GOMF_SEROTONIN_RECEPTOR_ACTIVITY
serotonin receptor activity
Exact source: GO:0099589
